Phenotype: normal protein localization to chromatin during vegetative growth
Species: Schizosaccharomyces pombe
Database: PomBase single-locus phenotype annotations
Description: A cell phenotype observed in the vegetative growth phase of the life cycle in which the localization of a protein to chromatin is normal (i.e. indistinguishable from wild type).
Identifier: FYPO:0001509
Synonyms: normal protein localisation to chromatin during vegetative growth
Parent terms: is a normal protein localization during vegetative growth; is a normal protein localization to chromatin
Child terms with annotated genes: normal protein localization to chromatin during cellular response to methyl methanesulfonate (1); normal protein localization to chromatin at replication forks during cellular response to hydroxyurea (2); normal protein localization to heterochromatin at silent mating-type cassette (14); normal protein localization to chromatin at replication origin (10); normal protein localization to centromeric chromatin (38); normal protein localization to chromatin at centromere central core (4); normal protein localization to chromatin at long terminal repeat (2); normal protein localization to chromatin at ncRNA gene (2); normal protein localization to chromatin at rRNA gene (1); normal protein localization to chromatin at snRNA gene (1); normal protein localization to chromatin at snoRNA gene (1); normal protein localization to chromatin at tRNA gene (2); normal protein localization to chromatin at stalled replication fork (7); normal protein localization to chromatin at boundary element IRC1L (1); normal protein localization to chromatin during mitotic G1 phase (1); normal protein localization to chromatin during mitotic DNA replication (3); normal protein localization to chromatin distal to replication origin (1); normal protein localization to chromatin at MCB promoters during vegetative growth (2); normal protein localization to euchromatin (2); normal protein localization to chromatin at RNA polymerase II-transcribed genes during vegetative growth (8); normal protein localization to chromatin during cellular response to oxidative stress (1); normal protein localization to chromatin at 3' end of genes (2); normal protein localization to chromatin at gene promoter region (6); normal protein localization to chromatin at protein coding gene (2)

Genes whose perturbation gives this phenotype (28):
- cdc23 (MCM-associated protein Mcm10): cdc23-tstd (fusion_or_chimera, Not assayed or wild type, microscopy) PMID:15941470
- cut3 (condensin complex SMC subunit Smc4): cut3-477 (amino_acid_mutation, Not assayed or wild type, Co-immunoprecipitation experiment) PMID:21633354
- cds1 (replication checkpoint kinase cds1): cds1delta (deletion, microscopy) PMID:10683155
- tor1 (TORC2 serine/threonine protein kinase Tor1): tor1delta (deletion, microscopy) PMID:26912660
- sep1 (DNA-binding forkhead transcription factor Sep1): sep1delta (deletion, Chromatin immunoprecipitation experiment) PMID:18057023
- htb1 (histone H2B Htb1): htb1-K119R (amino_acid_mutation, Not assayed or wild type, Chromatin immunoprecipitation experiment) PMID:32496538
- clr4 (histone lysine H3-K9 methyltransferase (Suv39) Clr4): clr4-IDR-Mut3 (amino_acid_mutation, Not assayed or wild type, microscopy) PMID:40923761; clr4-IDR-Mut2 (amino_acid_mutation, Not assayed or wild type, microscopy) PMID:40923761; clr4-IDR-Mut1 (amino_acid_mutation, Not assayed or wild type, microscopy) PMID:40923761
- cdk9 (P-TEFb-associated cyclin-dependent protein kinase Cdk9): cdk9-T120G (amino_acid_mutation, Not assayed or wild type, Immunolocalization experiment data) PMID:19328067
- cdc45 (DNA replication pre-initiation complex subunit Cdc45): sna41-goa1 (unknown, Not assayed or wild type, Western blot assay) PMID:11344166
- rad3 (ATR checkpoint kinase Rad3): rad3delta (deletion, microscopy) PMID:10683155
- hsk1 (Dbf4(Dfp1)-dependent protein kinase Hsk1): hsk1-89 (amino_acid_mutation, Not assayed or wild type, Western blot assay) PMID:19422421
- rad9 (checkpoint clamp complex protein Rad9): rad9delta (deletion, microscopy) PMID:10683155
- hus1 (checkpoint clamp complex protein Hus1): hus1delta (deletion, microscopy) PMID:10683155
- gad8 (serine/threonine protein kinase (AGC family) Gad8): gad8-K259R (amino_acid_mutation, Not assayed or wild type, microscopy) PMID:26912660
- ark1 (aurora kinase): ark1-as2 (amino_acid_mutation, Not assayed or wild type, Co-immunoprecipitation experiment) PMID:21633354
- plo1 (Polo kinase Plo1): plo1-ts35 (unknown, Not assayed or wild type, Chromatin immunoprecipitation experiment) PMID:18057023
- ssl3 (cohesin loading factor Ssl3): ssl3-29 (unknown, Not assayed or wild type, Chromatin immunoprecipitation experiment) PMID:18079700
- mcm4 (MCM DNA helicase complex subunit Mcm4): mcm4-KR (amino_acid_mutation, Not assayed or wild type, microscopy) PMID:11973289; mcm4-tstd (fusion_or_chimera, Knockdown, microscopy) PMID:12972571
- rad1 (checkpoint clamp complex protein Rad1): rad1delta (deletion, microscopy) PMID:10683155
- sme2 (ncRNA): sme2delta1-574 (partial_nucleotide_deletion, Not assayed or wild type, microscopy) PMID:22582262
- mbx1 (DNA-binding transcription factor, MADS-box Mbx1): mbx1delta (deletion, Chromatin immunoprecipitation experiment) PMID:18057023
- psm3 (cohesin subunit Psm3): psm3-K105N,K106N (amino_acid_mutation, Not assayed or wild type, Chromatin immunoprecipitation experiment) PMID:21300781
- chp1 (heterochromatin (HP1) family chromodomain protein Chp1): chp1-deltaRRM (partial_amino_acid_deletion, Not assayed or wild type, reporter gene assay) PMID:15743828
- mus81 (Holliday junction resolvase subunit Mus81): mus81-R165A,R168A,K176E,K181E (amino_acid_mutation, Not assayed or wild type, Western blot assay) PMID:23982516
- csm1 (microtubule-site clamp monopolin complex subunit Csm1/Pcs1): csm1delta (deletion, Chromatin immunoprecipitation experiment) PMID:21633354
- mlo3 (RNA-binding protein Mlo3): mlo3delta (deletion, Co-immunoprecipitation experiment) PMID:21436456
- chk1 (protein kinase Chk1): chk1delta (deletion, microscopy) PMID:10683155
- rad26 (ATR checkpoint kinase regulatory subunit Rad26): rad26delta (deletion, microscopy) PMID:10683155

Further genes annotated to more specific terms (73):
ago1, alm1, ams2, atf1, caf1, cbp1, cdc13, cdc2, cdc20, cdc25, chp2, cid14, clp1, clr3, cnp1, cul4, dcr1, dna2, dpb2, epe1, eso1, exg1, fft3, hht2, hht3,
hos2, hrp1, hrp3, iec1, iec5, ies6, lem2, leo1, mis12, mis4, mot2, mrc1, mre11, msc1, nht1, nuf2, orc2, pab2, pcn1, pcr1, pin1, pli1, pob3, pof3, poz1,
psc3, rad17, rad51, rep2, res2, rhp18, rif1, rpt4, scm3, sen1, set1, set3, sfh1, smc6, SPOM_SPAC9G1.08C, spt5, swi6, swr1, tas3, taz1, tfs1, top1, wee1
